# Sfpi1

Organism: Mus musculus
Source: miEAA, miRTarBase mature

microRNAs (3):
mmu-miR-126a-5p, mmu-miR-155-5p, mmu-miR-126a-3p
